Organism: Homo sapiens
Source: Enrichr library Rummagene signatures
Set type: gene sets mined from supplementary tables of open-access papers
Resource: https://rummagene.com/

Labelled up (41):
ATF6B, CFP, CLPP, CXCR1, DNAJA2, EFNA2, EPB41, FLNA, GABRB1, H4C1, H4C11, H4C12, H4C13, H4C14, H4C15, H4C16, H4C2, H4C3, H4C4, H4C5, H4C6, H4C8, H4C9, HP, HPR,
IZUMO4, MAP2K1, MPST, NPR2, PAX5, PGK1, POLR2A, RFNG, RPL11, RPL17, RPS27A, S100A2, SEMA6C, SGPL1, SLC10A1, ZKSCAN5

Set: PMC6421631-LSA-2018-00207 TableS2.xlsx-AML Treat up-EFEMP1
Study: PMC6421631
